Phenotype: increased acid phosphatase activity
Species: Schizosaccharomyces pombe
Database: PomBase single-locus phenotype annotations
Description: A molecular function phenotype in which the observed rate of acid phosphatase activity is increased.
Identifier: FYPO:0002243
Parent terms: is a increased catalytic activity; is a abnormal acid phosphatase activity

Genes whose perturbation gives this phenotype (22):
- ade1 (phosphoribosylamine-glycine ligase/phosphoribosylformylglycinamidine cyclo-ligase): ade1-40 (unknown, Not assayed or wild type, Substance quantification) PMID:1394510; ade1-51 (unknown, Not assayed or wild type, Substance quantification) PMID:1394510
- ade2 (adenylosuccinate synthetase Ade2): ade2-51 (unknown, Not assayed or wild type, Substance quantification) PMID:1394510
- ade3 (phosphoribosylformylglycinamidine synthase Ade3): ade3-58 (unknown, Not assayed or wild type, Substance quantification) PMID:1394510
- ade4 (amidophosphoribosyltransferase Ade4): ade4-31 (unknown, Not assayed or wild type, Substance quantification) PMID:1394510
- ade5 (phosphoribosylglycinamide formyltransferase): ade5-36 (unknown, Not assayed or wild type, Substance quantification) PMID:1394510
- ade6 (phosphoribosylaminoimidazole carboxylase Ade6): ade6-704 (partial_amino_acid_deletion, Not assayed or wild type, Substance quantification) PMID:1394510
- ade7 (phosphoribosylaminoimidazolesuccinocarboxamide synthase): ade7-413 (unknown, Not assayed or wild type, Substance quantification) PMID:1394510
- ade8 (adenylosuccinate lyase Ade8): ade8-106 (unknown, Not assayed or wild type, Substance quantification) PMID:1394510
- aps1 (diadenosine 5',5'''-p1,p6-hexaphosphate hydrolase Aps1): aps1-E89A,E93A (amino_acid_mutation, Not assayed or wild type, Enzyme assay data) PMID:38940614; aps1-E89A,E93A (amino_acid_mutation, Not assayed or wild type, Enzyme assay data) PMID:36882296; aps1-E93A (amino_acid_mutation, Not assayed or wild type, Enzyme assay data) PMID:36882296; 6 more
- asp1 (inositol hexakisphosphate kinase/inositol pyrophosphate synthase): asp1(1-790) (partial_amino_acid_deletion, Not assayed or wild type, Enzyme assay data) PMID:33010152; asp1-R396H (amino_acid_mutation, Not assayed or wild type, Enzyme assay data) PMID:33010152; asp1-H397A (amino_acid_mutation, Not assayed or wild type, Enzyme assay data) PMID:32546512; 23 more
- cdk9 (P-TEFb-associated cyclin-dependent protein kinase Cdk9): cdk9-T212E (amino_acid_mutation, Not assayed or wild type, Enzyme assay data) PMID:26264592; cdk9-T212A (amino_acid_mutation, Not assayed or wild type, Enzyme assay data) PMID:30355770; cdk9-T212A (amino_acid_mutation, Not assayed or wild type, Enzyme assay data) PMID:26264592
- csk1 (cyclin-dependent kinase-activating kinase Csk1): csk1delta (deletion, Enzyme assay data) PMID:26264592; csk1-N284K,R285W,A286G (amino_acid_mutation, Not assayed or wild type, Enzyme assay data) PMID:34967420
- duf89 (cobalt/nickel-dependent phosphatase): duf89delta (deletion, Enzyme assay data) PMID:35314193; duf89delta (deletion, Enzyme assay data) PMID:38899862; duf89delta (deletion, Enzyme assay data) PMID:36882296
- erh1 (protein erh1): erh1delta (deletion, Enzyme assay data) PMID:32546512; erh1delta (deletion, Enzyme assay data) PMID:38899862
- nc-pho1 (ncRNA): nc-pho1-PAS-2-mut (nucleotide_mutation, Not assayed or wild type, Enzyme assay data) PMID:30355770; nc-pho1-2x (fusion_or_chimera, Not assayed or wild type, Enzyme assay data) PMID:30355770; nc-pho1-PAS-mut (nucleotide_mutation, Not assayed or wild type, Enzyme assay data) PMID:30355770; 2 more
- pho1 (extracellular acid phosphatase Pho1): pho1+ (wild_type, Overexpression, Substance quantification) PMID:3005272
- prt2 (ncRNA): prt2delta-1 (partial_nucleotide_deletion, Null, Enzyme assay data) PMID:29414789; prt2-TATA-box-mutant (nucleotide_mutation, Not assayed or wild type, Enzyme assay data) PMID:29414789; prt2delta-2 (partial_nucleotide_deletion, Null, Enzyme assay data) PMID:29414789
- rad24 (14-3-3 protein Rad24): rad24-R132A,Y133A (amino_acid_mutation, Not assayed or wild type, Enzyme assay data) PMID:34967420; rad24delta (deletion, Enzyme assay data) PMID:34967420; rad24delta (deletion, Enzyme assay data) PMID:38899862; 4 more
- rpb1 (DNA-directed RNA polymerase II subunit Rpb1): rpb1-S7A(CTD-18repeats) (amino_acid_deletion_and_mutation, Not assayed or wild type, Enzyme assay data) PMID:26264592; rpb1-CTD-S5A(r2-r29-2) (amino_acid_mutation, Not assayed or wild type, Enzyme assay data) PMID:33579781; rpb1-CTD-S5A(r2-r29) (amino_acid_mutation, Not assayed or wild type, Enzyme assay data) PMID:38899862; 23 more
- seb1 (poly(A)site selection protein Seb1): seb1-G476S (amino_acid_mutation, Not assayed or wild type, Enzyme assay data) PMID:38899862; seb1-G476S (amino_acid_mutation, Not assayed or wild type, cell growth assay) PMID:34389684; seb1-G476S (amino_acid_mutation, Not assayed or wild type, Enzyme assay data) PMID:35012333
- thi20 (phosphomethylpyrimidine kinase Thi20): thi20-G271D (amino_acid_mutation, Not assayed or wild type, Enzyme assay data) PMID:34967420
- tnr3 (thiamine diphosphokinase Tnr3/ Nudix hydrolase fusion protein): tnr3-C545Y (amino_acid_mutation, Not assayed or wild type, Enzyme assay data) PMID:34967420; tnr3-D460N (amino_acid_mutation, Not assayed or wild type, Enzyme assay data) PMID:34967420
